calcium activated phospholipid scrambling
Macaca mulatta, Gene Ontology annotations

The movement of a population of phospholipid molecules from one leaflet of the plasma membrane bilayer to the opposite leaflet as a result of a calcium stimulus.

Identifier: GO:0061588
Parent terms: is a plasma membrane phospholipid scrambling
Child terms with annotated genes: calcium activated phosphatidylserine scrambling (3); calcium activated phosphatidylcholine scrambling (2)
Aspect: biological process
Evidence codes: IBA biological aspect of ancestor

Genes annotated directly (1):
- ANO7 (anoctamin 7): involved in, IBA

Further genes annotated to more specific terms (3):
ANO6 LOC100425888 PLSCR4
